Organism: Homo sapiens
Source: CellMarker 2.0
Tissue: Bone marrow
Condition: normal

Marker genes (4):
- SOX2 (SRY-box transcription factor 2): experiment (PMID 32918942)
- POU5F1 (POU class 5 homeobox 1): reported as OCT4; experiment (PMID 32918942)
- NANOG (Nanog homeobox): experiment (PMID 32918942)
- MYC (MYC proto-oncogene, bHLH transcription factor): experiment (PMID 32918942)

Cell type: Pluripotency cell, Bone marrow
Papers: Kidney Int. Kidney international 2020 (PMID 32918942)
